Disease: hereditary spastic paraplegia 88
Species: Caenorhabditis elegans
Database: Alliance of Genome Resources disease annotations
Description: A hereditary spastic paraplegia characterized by infantile or early childhood onset of lower limb spasticity that slowly progresses with variable severity that has material basis in heterozygous mutation in the KPNA3 gene on chromosome 13q14.2.
Identifier: DOID:0070457
Synonyms: autosomal dominant spastic paraplegia 88; SPG88
Parent terms: is a autosomal dominant disease; is a hereditary spastic paraplegia
Evidence codes: IEA electronic annotation

Associated genes (1):
- ima-3 (Importin subunit alpha-3): implicated via orthology, IEA based on KPNA3 (Hsa)
